Organism: Macaca mulatta
Source: Gene Ontology annotations
Aspect: biological process
Evidence codes: IEA electronic annotation

Genes annotated directly (1):
- ATPAF2: involved in, IEA

Further genes annotated to more specific terms (6):
ATP23, ATP5F1D, TMEM70, ATPAF1, OXA1L, TMEM242

GO term: proton-transporting ATP synthase complex assembly
The aggregation, arrangement and bonding together of a proton-transporting ATP synthase (also known as F-type ATPase), a two-sector ATPase found in the inner membrane of mitochondria and chloroplasts, and in bacterial plasma membranes.
Identifier: GO:0043461
Synonyms: F-type ATPase complex assembly
Parent terms: is a proton-transporting two-sector ATPase complex assembly
Child terms with annotated genes: mitochondrial proton-transporting ATP synthase complex assembly (7)
